Organism: Homo sapiens
Source: Harmonizome dataset HMDB Metabolites of Enzymes
Set type: metabolite
Association: protein-metabolite associations by manual literature curation
Measurement: association by literature curation

Genes (29):
CYP1B1, CYP1A1, CYP2B6, CYP3A43, CYP4Z1, PDE4B, CYP2A6, CYP4B1, CYP2C8, ADORA1, CYP19A1, CYP4X1, CYP3A7, CYP2A7, CYP2E1, CYP1A2, ABCB1, CYP2J2, CYP2F1, ADORA2A, CYP2C9, CYP3A4, CYP2A13, CYP3A5, CYP2C19,
CYP2C18, RYR1, CYP2D6, CYP2S1

Gene list: Caffeine
A trimethylxanthine in which the three methyl groups are located at positions 1, 3, and 7. A purine alkaloid that occurs naturally in tea and coffee. (Chemical Entities of Biological Interest Ontology, CHEBI_27732)
Link: http://www.hmdb.ca/metabolites/HMDB01847
